Organism: Homo sapiens
Source: ChEA3 tissue library, cervix
Content: genes co-expressed with the factor in samples of this tissue

Co-expressed genes (300):
SPATC1, RP11-371E8.2, AC090453.1, HMGB1P26, PCMTD1P7, OR6C70, RBMX2P2, RPL23AP89, AC083863.5, AP000361.2, RP13-52K8.1, RP11-156F23.2, RP11-216N21.2, ARL4AP1, CD5L, CELA1, AC013262.1, RP11-507K13.4, CDC42P2, RPL32P26, RP11-466C23.5, ARL4AP2, CT45A11P, SPRR2G, SLC25A5P6,
RPS26P21, RP11-1029M24.1, RPL37AP8, ERHP1, GAPDHP49, IL26, FMO6P, COX7B2, KB-226F1.5, RP11-79E3.1, TPT1P11, NACAP2, RP11-51L5.5, AC093698.1, GTF2F2P1, RP11-77O7.1, RP11-429P3.2, RPL29P7, NAP1L4P3, RP11-112J1.1, DYNC1I2P1, CTD-3145H4.1, AC079325.6, SETP6, RP4-633I8.3,
RPL23AP77, B3GALNT1P1, RP11-501C14.9, UBE2NL, LDHAP1, HMGB1P45, RP11-259P15.4, CD40LG, RP11-252I13.1, RP11-613H2.2, CLEC4C, TNRC18P3, RPL32P33, RP11-363H12.1, CTB-95D12.1, AC007238.1, LARP1BP2, NPIPB7, RP3-425P12.4, ATP13A5, RPL21P136, RP11-647O20.1, RPS7P14, CYLC2, AC078899.1,
PGAM1P6, RP11-574M7.2, AC022210.2, RPS23P10, FAM9A, RP11-564A8.4, RP11-367E12.4, RP11-144C15.2, THAP12P9, TPT1P10, RPSAP8, TDRD6, CCDC158, NPIPA3, AC005776.1, RPL31P63, MRPL37P1, CASQ1, PKHD1, SLITRK3, ATP6V1C2, RPL5P23, RP11-463O9.1, CXorf65, TGM5,
RP1-21O18.3, CYCSP40, RPL23AP75, BTNL8, IGDCC3, IL10, ENTHD1, TPRKBP2, GABRA4, NLRP14, PPP1R17, PTPRO, EOMES, RP11-525E9.1, CCL20, TSPAN32, SETP2, RP3-486D24.1, MINAR2, MTCO1P11, OR7E2P, RP11-214O14.1, RPL3P8, CHST7, RPS20P24,
TCHH, DNAJA1P2, JAKMIP1, RP3-445O10.1, RAB33A, CTD-2014B16.2, CTAGE11P, RPL10AP1, KRT8P25, ELMOD1, AKR1D1, PDCD1, MTCP1, CTC-359D24.3, RP11-397E7.1, SLC19A4P, GDPD2, CD300LB, L1TD1, TRPM1, RPL6P2, RP11-583F2.1, LYSMD4, MS4A14, RPS18P6,
FRMD1, PTCHD4, LRRC10, C6orf52, RP11-592N21.1, PMS2P1, RP11-401N16.2, PMP2, GPR141, STK32A, CTD-2550O8.7, AC006014.7, F8, THAP1, FAM78B, SNRPGP2, VN1R1, LINC00933, MMP7, RPL21P4, CXCL6, S100Z, GRK7, FTLP2, RPL3P2,
RP11-44D5.1, VMO1, SPATA6, RP11-332O19.2, SLC22A11, ASZ1, ANKRD20A7P, SAMSN1, SRGN, IL23R, BATF, CTB-159G17.3, HPGD, CEP19, ZNF136, IL2RA, AC007906.1, CD300C, AC023283.1, EFCAB10, KCNA3, RPL36AP41, ZNF962P, RPL15P21, GPR132,
SIGLEC8, PRR27, CXCL9, RP11-587D21.1, RP11-90P5.1, RP11-925D8.3, HMGN1P8, C1orf167, NLRP11, RPS7P8, RPS23P8, AC020983.5, FTH1P5, RP1-181J22.1, DACH2, B3GNT6, VSNL1, NAMPTP1, TPM4P1, CAMTA1, RP11-213G2.3, CNGA1, RPS3AP25, CYRIA, RUBCNL,
RBMY2FP, MEIKIN, SFT2D1, IL17F, OR8S1, EPHX4, RPL12P10, OGFOD1P1, CXCL13, PKIB, PRR23C, BZW1P1, TIGD7, SLC4A10, COLGALT2, MEFV, RP11-3J10.7, TSPAN2, RP11-812I20.2, GK, MMP12, RP2, SLAMF1, CDH15, ACSL1,
CD1B, ATG10, TMEM71, CHI3L2, F13A1, RP11-108B14.4, GVINP1, STAT4, SH2D1A, C20orf96, BIRC3, FLG2, EXOC6, SPMIP8, CTD-3035D6.1, SCML4, AC105342.1, LYL1, PCDHGB8P, LITAF, IL1RN, RP11-323I15.2, GGACT, LGALS4, AGBL4,
FTH1P11, RPL3P9, CYP7A1, ELMO1, SAXO5, OR6R2P, PMS2P5, CNPY1, CASP5, SETD9, USP9YP3, GNG10, PLAUR, STMP1, GIMAP6, DYRK4, SRP19, COXFA4L3, CYP21A2, RP4-604A21.1, RP11-112N19.2, CD1E, CMTM7, CD300LF, IRAK4

Transcription factor: OLIG1 (oligodendrocyte transcription factor 1)
